GO term: dolichyl pyrophosphate Glc2Man9GlcNAc2 alpha-1,2-glucosyltransferase activity
Species: Canis lupus familiaris
Database: Gene Ontology annotations
Description: Catalysis of the addition of the third glucose residue to the lipid-linked oligosaccharide precursor for N-linked glycosylation; the transfer of glucose from dolichyl phosphate glucose (Dol-P-Glc) on to the lipid-linked oligosaccharide Glc(2)Man(9)GlcNAc(2)-PP-Dol.
Identifier: GO:0106073
Parent terms: is a dolichyl-phosphate-glucose-glycolipid alpha-glucosyltransferase activity
Aspect: molecular function
Evidence codes: IBA biological aspect of ancestor; IEA electronic annotation

Genes annotated directly (1):
- ALG10 (ALG10 alpha-1,2-glucosyltransferase): enables, IEA; IBA
